Kinase: PTK6 (protein tyrosine kinase 6)
Species: Homo sapiens
Database: PTMsigDB
Category: kinase substrate sites from in vitro kinase-to-phosphosite screens

Substrates and sites (53):
- ACBD3 (acyl-CoA binding domain containing 3): Y492
- ANXA2 (annexin A2): Y30
- ATXN2L (ataxin 2 like): Y118
- BAIAP2L1 (BAR/IMD domain containing adaptor protein 2 like 1): Y380
- CCDC86 (coiled-coil domain containing 86): Y109
- CDC5L (cell division cycle 5 like): Y511
- CLINT1 (clathrin interactor 1): Y293
- COPA (coat protein complex I subunit alpha): Y249; Y579
- CPD (carboxypeptidase D): Y1129
- CTNND1 (catenin delta 1): Y257
- CTPS1 (CTP synthase 1): Y94; Y96
- CTTN (cortactin): Y141
- DBN1 (drebrin 1): Y163
- DDX20 (DEAD-box helicase 20): Y756
- DSTN (destrin, actin depolymerizing factor): Y82; Y85
- EIF3C (eukaryotic translation initiation factor 3 subunit C): Y148
- ELAVL1 (ELAV like RNA binding protein 1): Y109
- EPB41L2 (erythrocyte membrane protein band 4.1 like 2): Y623
- GSTP1 (glutathione S-transferase pi 1): Y64
- HNRNPA3 (heterogeneous nuclear ribonucleoprotein A3): Y338
- HNRNPH1 (heterogeneous nuclear ribonucleoprotein H1): Y276
- HNRNPM (heterogeneous nuclear ribonucleoprotein M): Y64
- HNRNPR (heterogeneous nuclear ribonucleoprotein R): Y431
- HNRNPUL2 (heterogeneous nuclear ribonucleoprotein U like 2): Y215
- KPNA4 (karyopherin subunit alpha 4): Y474
- LDHB (lactate dehydrogenase B): Y240
- LMNA (lamin A/C): Y211
- LPP (LIM domain containing preferred translocation partner in lipoma): Y317
- MCM5 (minichromosome maintenance complex component 5): Y403
- NIBAN1 (niban apoptosis regulator 1): Y132
- NOAZFP (nucleolar atypical zinc finger): Y315
- NOP58 (NOP58 ribonucleoprotein): Y428
- OTUD4 (OTU deubiquitinase 4): Y394
- PALMD (palmdelphin): Y187
- PARVA (parvin alpha): Y124
- PDCD6IP (programmed cell death 6 interacting protein): Y319
- PPP2R5D (protein phosphatase 2 regulatory subunit B'delta): Y548
- PSMA2 (proteasome 20S subunit alpha 2): Y57
- PSMB5 (proteasome 20S subunit beta 5): Y125; Y117
- PSMC5 (proteasome 26S subunit, ATPase 5): Y113
- PTK6 (protein tyrosine kinase 6): Y342; Y351; Y447; Y114
- RIPK1 (receptor interacting serine/threonine kinase 1): Y341
- RIPOR1 (RHO family interacting cell polarization regulator 1): Y360
- SF3B2 (splicing factor 3b subunit 2): Y371
- SFPQ (splicing factor proline and glutamine rich): Y691
- SLC1A5 (solute carrier family 1 member 5): Y296
- SNUPN (snurportin 1): Y334
- SUGT1 (SGT1 assembly cochaperone of MIS12 kinetochore complex): Y251
- TJP1 (tight junction protein 1): Y981; Y1115
- TJP2 (tight junction protein 2): Y483
- TRIP6 (thyroid hormone receptor interactor 6): Y123
- TXNRD1 (thioredoxin reductase 1): Y277
- USO1 (USO1 vesicle transport factor): Y655
